# Moyamoya Disease 5

Organism: Homo sapiens
Source: Rat Genome Database disease ontology annotations
Evidence codes: IAGP association of genotype and phenotype

Genes annotated directly (1):
- ACTA2 (actin alpha 2, smooth muscle): IAGP from OMIM; IAGP from ClinVar PMID:15138499; IAGP from ClinVar PMID:17576681; 2 more

Identifier: DOID:9001444
Synonyms: MYMY5
Parent terms: is a Moyamoya disease
